Organism: Rattus norvegicus
Source: Gene Ontology annotations
Aspect: biological process
Evidence codes: IBA biological aspect of ancestor; IDA direct assay; IEA electronic annotation; ISO sequence orthology; ISS sequence or structural similarity

Genes annotated directly (6):
- Slc13a5 (solute carrier family 13 member 5): involved in, ISS; ISO
- Slc13a3 (solute carrier family 13 member 3): involved in, IEA
- Slc22a6 (solute carrier family 22 member 6): involved in, ISS; IEA; ISO
- Slc22a7 (solute carrier family 22 member 7): involved in, ISS; IEA; ISO
- Slc13a2 (solute carrier family 13 member 2): involved in, IDA PMID:9691021; IBA; IEA; ISO
- Slc25a11 (solute carrier family 25 member 11): involved in, IEA

Further genes annotated to more specific terms (1):
Slc25a21

GO term: alpha-ketoglutarate transport
The directed movement of alpha-ketoglutarate into, out of or within a cell, or between cells, by means of some agent such as a transporter or pore.
Identifier: GO:0015742
Synonyms: 2-oxoglutarate transport
Parent terms: is a dicarboxylic acid transport
Child terms with annotated genes: mitochondrial alpha-ketoglutarate transmembrane transport (1)
